Organism: Mus musculus
Source: miEAA, GO Annotations indirect mature

microRNAs (8):
mmu-miR-384-5p, mmu-miR-3073a-3p, mmu-miR-30b-5p, mmu-miR-30d-5p, mmu-miR-30c-5p, mmu-miR-654-3p, mmu-miR-30a-5p, mmu-miR-30e-5p

microRNA set: lactate:proton symporter activity (GO:0015650)
